carcinoma
Rattus norvegicus, Rat Genome Database disease ontology annotations

A cell type cancer that has material basis in abnormally proliferating cells derives from epithelial cells.

Identifier: DOID:305
Synonyms: anaplastic carcinoma; anaplastic carcinomas; Carcinomas; Carcinomatoses; Carcinomatosis; epithelial cancer
Parent terms: is a cell type cancer; is a Glandular and Epithelial Neoplasms
Child terms with annotated genes: small cell carcinoma (106); salivary gland carcinoma (5); gastrointestinal carcinoma (4); NUT midline carcinoma (1); colorectal carcinoma (3178); adenoid cystic carcinoma (112); tongue carcinoma (1); prostate carcinoma (146); esophageal carcinoma (235); vulva carcinoma (4); colon carcinoma (3132); parathyroid carcinoma (1); head and neck carcinoma (1942); squamous cell carcinoma (3598); peritoneal carcinoma (2); neuroendocrine carcinoma (102); ovary epithelial cancer (11055); glottis carcinoma (1); laryngeal carcinoma (33); transitional cell carcinoma (123); endometrial carcinoma (8067); cervix carcinoma (45); adenocarcinoma (13862); papillary carcinoma (14); embryonal carcinoma (36); skin carcinoma (171); breast carcinoma (316); bronchus carcinoma (2284); lung carcinoma (2293); adrenal carcinoma (1); thyroid gland carcinoma (8302); ovarian carcinoma (11047); bladder carcinoma (11); sarcomatoid carcinoma (2); renal carcinoma (6473); mucoepidermoid carcinoma (4); large cell carcinoma (10); bile duct carcinoma (2344); pancreatic carcinoma (1067); small intestine carcinoma (6); anal carcinoma (2); nasal cavity carcinoma (4); gallbladder carcinoma (21); Ehrlich tumor carcinoma (3); retinal hemangioblastoma (2); stomach carcinoma (98); choroid plexus carcinoma (5); malignant cystadenoma (11019); cerebellar angioblastoma (1); liver carcinoma (5227); in situ carcinoma (149); Adult Pancreatic Cancer (1); Carcinoma, Lewis Lung (11); Familial Pancreatic Carcinoma (1107); nasopharynx carcinoma (68)
Further genes annotated only to more specific terms: 14285
Evidence codes: IDA direct assay; ISO sequence orthology

Genes annotated directly (170):
- Abcb1a (ATP binding cassette subfamily B member 1A): ISO from CTD PMID:21332314
- Ackr3: ISO from CTD PMID:22180778
- Acsl1: ISO from CTD PMID:16316942
- Actb: ISO from CTD PMID:16316942
- Actg1: ISO from CTD PMID:16316942
- Actn4 (actinin alpha 4): ISO from CTD PMID:12376462
- Adcy5: ISO from CTD PMID:12376462
- Alcam: ISO from CTD PMID:16316942
- Angptl4: ISO from CTD PMID:21489049
- Anxa1: ISO from CTD PMID:12376462
- Anxa4: ISO from CTD PMID:16316942
- Aqp1: ISO from CTD PMID:12376462
- Atp5if1: ISO from CTD PMID:12376462
- Atp7b: ISO from CTD PMID:11802810
- Basp1: ISO from CTD PMID:12376462
- Bcl2: ISO from CTD PMID:10426811
- Bcl2l1: ISO from CTD PMID:10426811
- Brca1: ISO from CTD PMID:12203372
- Capzb (capping actin protein of muscle Z-line subunit beta): ISO from CTD PMID:16316942
- Cask: ISO from CTD PMID:12376462
- Ccnd1: ISO from CTD PMID:12376462
- Ccnh: ISO from CTD PMID:12606953
- Cdc42: ISO from CTD PMID:16316942
- Cdh1: ISO from CTD PMID:16316942
- Cdk4: ISO from CTD PMID:12376462
- Cdkn1a: ISO PMID:10430900
- Cds1: ISO from CTD PMID:16316942
- Cnn3: ISO from CTD PMID:12376462
- Col5a1: ISO from CTD PMID:12376462
- Coro1a: ISO from CTD PMID:21489049
- Csf2: ISO from CTD PMID:11605069
- Csf3: ISO from CTD PMID:9018096
- Csn2: ISO from CTD PMID:16316942
- Csn3: ISO from CTD PMID:16316942
- Dbi: ISO from CTD PMID:12376462
- Des: ISO from CTD PMID:12376462
- Dnmt1: ISO from CTD PMID:21458988
- Dnmt3b: ISO from CTD PMID:21458988
- Dusp6: ISO from CTD PMID:16316942
- Eef1a1: ISO from CTD PMID:12376462
- Efemp1 (EGF-like fibulin extracellular matrix protein 1): ISO from CTD PMID:12376462
- Egfr: ISO from CTD PMID:15302576
- Egr1: disease progression, ISO PMID:19200397
- Eif5a: ISO from CTD PMID:16316942
- Eno1 (enolase 1): ISO from CTD PMID:12376462
- Ep300: ISO from ClinVar PMID:15706485
- Epcam: ISO from CTD PMID:16316942
- Ephx1: ISO from CTD PMID:12376462
- Esr1: ISO from CTD PMID:15637090
- Esr2: ISO from CTD PMID:15637090
- Ezr: ISO from CTD PMID:12376462
- Fabp4 (fatty acid binding protein 4): ISO from CTD PMID:16316942
- Fhit: ISO from CTD PMID:16061637
- Fn1: ISO from CTD PMID:12376462
- Furin: ISO from CTD PMID:12376462
- G0s2: ISO from CTD PMID:16316942
- Gata3: ISO from CTD PMID:16316942
- Gatm: ISO from CTD PMID:16316942
- Gda: ISO from CTD PMID:12376462
- Ggt1: ISO from CTD PMID:12376462
- Gnai2: ISO from CTD PMID:16316942
- Gss: ISO from CTD PMID:12376462
- Gstp1: ISO from CTD PMID:11196146
- Gstt1: ISO from CTD PMID:20663906
- H3f3b: ISO from CTD PMID:16316942
- Hba-a1: ISO from CTD PMID:12376462
- Hif1a: ISO from CTD PMID:19808899
- Hnrnpa1: ISO from CTD PMID:16316942
- Hpgd: treatment, IDA PMID:18058808
- Hras: ISO from CTD PMID:8185828
- Id3: ISO from CTD PMID:12376462
- Id4: ISO from CTD PMID:14633621
- Il6st: ISO from CTD PMID:12606953
- Insig1: ISO from CTD PMID:12376462
- Kitlg: ISO from CTD PMID:16316942
- Kras: ISO from CTD PMID:10545420
- Krt5: ISO from CTD PMID:12376462
- Krt71: ISO from CTD PMID:16316942
- Kyat1: ISO from CTD PMID:20663906
- Lgals7: ISO from CTD PMID:16316942
- Lin7a: ISO from CTD PMID:12376462
- Lpl: ISO from CTD PMID:12376462
- Lsr: ISO from CTD PMID:12376462
- Ly96: ISO from CTD PMID:22180778
- Mdh2 (malate dehydrogenase 2): ISO from CTD PMID:12376462
- Mertk: ISO from CTD PMID:19028587
- Met (MET proto-oncogene, receptor tyrosine kinase): ISO from CTD PMID:20661229
- Mgp: ISO from CTD PMID:12376462
- Mif: ISO from CTD PMID:12376462
- Mpzl1: ISO from CTD PMID:16316942
- Mrc2: ISO from CTD PMID:16316942
- mt-Co1 (cytochrome c oxidase I, mitochondrial): ISO from CTD PMID:12376462
- Myc: ISO from CTD PMID:2228319
- Ndn: ISO from CTD PMID:21489049
- Nsmf: ISO from CTD PMID:12376462
- Otof: ISO from ClinVar PMID:25741868
- Oxt: ISO from CTD PMID:8647655
- Padi4: ISO from CTD PMID:12376462
- Pdgfa: ISO from CTD PMID:12376462
- Pebp1: ISO from CTD PMID:12376462
- Pgam1: ISO from CTD PMID:16316942
- Pgr (progesterone receptor): ISO from CTD PMID:15637090
- Phb1: ISO from CTD PMID:12376462
- Pik3r1 (phosphoinositide-3-kinase regulatory subunit 1): ISO from CTD PMID:12606953
- Pkm: ISO from CTD PMID:16316942
- Plaur (plasminogen activator, urokinase receptor): ISO from CTD PMID:15302576
- Plk2: ISO from CTD PMID:12376462
- Ppara: ISO from CTD PMID:11137312
- Prdx2: ISO from CTD PMID:16316942
- Prlr: ISO from CTD PMID:16316942
- Psma4: ISO from CTD PMID:16316942
- Psme1: ISO from CTD PMID:16316942
- Ptbp1: ISO from CTD PMID:12376462
- Pten (phosphatase and tensin homolog): ISO from CTD PMID:9326929
- Ptgs1: ISO from CTD PMID:12189197
- Ptgs2: ISO from CTD PMID:10485483
- Ptn: ISO from CTD PMID:16316942
- Ran: ISO from CTD PMID:12376462
- Rasa1: ISO from CTD PMID:12606953
- Rasgrf2: ISO from CTD PMID:12606953
- Rb1: ISO from CTD PMID:14522882
- Rbp1: ISO from CTD PMID:12376462
- Rbp4: ISO from CTD PMID:16316942
- Rcn1: ISO from CTD PMID:16316942
- Rhoa: ISO from CTD PMID:24816255
- Rpl3: ISO from CTD PMID:16316942
- Rpl6: ISO from CTD PMID:12376462
- Rps14: ISO from CTD PMID:16316942
- S100a6: ISO from CTD PMID:16316942
- S1pr1: ISO from CTD PMID:12376462
- Scarb1: ISO from CTD PMID:12376462
- Scd: IDA PMID:12419843; ISO from CTD PMID:12376462
- Selenop (selenoprotein P): ISO from CTD PMID:12376462
- Sgk1: ISO from CTD PMID:16316942
- Slc12a2 (solute carrier family 12 member 2): ISO from CTD PMID:12376462
- Slc25a10: ISO from CTD PMID:12376462
- Sncg: ISO from CTD PMID:16316942
- Snrpd3: ISO from CTD PMID:16316942
- Sod2 (superoxide dismutase 2): ISO from CTD PMID:10853026
- Sox9: ISO from CTD PMID:16316942
- Spint2: ISO from CTD PMID:16316942
- Srsf2 (serine and arginine rich splicing factor 2): ISO from CTD PMID:16316942
- Stat3: ISO from CTD PMID:16316942
- Stat5a: ISO from CTD PMID:12376462
- Stmn1: ISO from CTD PMID:12376462
- Tf: ISO from CTD PMID:16316942
- Tfap2e: ISO from ClinVar PMID:25741868
- Tgfb1: ISO from CTD PMID:12417722
- Tgfbr2: ISO from CTD PMID:10789724
- Thrsp: ISO from CTD PMID:16316942
- Tkt: ISO from CTD PMID:12376462
- Tle4: ISO from CTD PMID:12376462
- Tlr4: ISO from CTD PMID:22180778
- Tmem37: ISO from CTD PMID:21489049
- Tp53: ISO from CTD PMID:17450239
- Tp53i3: ISO from CTD PMID:21489049
- Tp63: ISO from CTD PMID:23271742
- Tpm3: ISO from CTD PMID:12376462
- Trps1 (transcriptional repressor GATA binding 1): ISO from CTD PMID:16316942
- Tsc22d1: ISO from CTD PMID:16316942
- Tshr: ISO from CTD PMID:9062474
- Tubb2b: ISO from CTD PMID:12376462
- Tymp: ISO from CTD PMID:11103787
- Ube2i: ISO from CTD PMID:16316942
- Ucp2 (uncoupling protein 2): ISO from CTD PMID:16316942
- Uri1: ISO from CTD PMID:21397856
- Vamp8: ISO from CTD PMID:16316942
- Vhl: ISO from CTD PMID:16061637
- Xdh: ISO from CTD PMID:12376462
- Ywhaz: ISO from CTD PMID:12376462
